# ZBTB7A (zinc finger and BTB domain containing 7A) (part 2 of 4)

Organism: Homo sapiens
Source: TFLink, small- and large-scale evidence

Targets, continued:
CSDC2, SEM1, C18orf32, TANGO2, SULT2B1, CDC42BPG, POGLUT2, RBIS, SLC51A, PANK2, CIRSR, HSPA1A, TTYH2, ZMYM1, NIN, COPS7A, PCGF6, CYBRD1, RSBN1L, AMH, AGER, TMEM222, SYNCRIP, GNMT, MAP2K3,
MTERF1, NINJ2, CYB561D1, AIRIM, MYL3, EXOC1L, NRG2, NUDCD2, GLB1, CYRIA, CNKSR2, SNAPC5, CTNNB1, POMT1, UPK3A, PLCH1, YWHAG, EPS15L1, AKAP17A, SYCE3, UBE2W, EFCAB7, ANKRD23, ADSL, FBLN5,
PACS1, GPBP1, MAPK6, SYNE3, INF2, MFSD1, RASGRF2, PSME4, AQP10, SLC9A7, TIMP2, CATSPERZ, TPSB2, MEIS2, ASPG, PARD3B, PARP16, RRM1, NKD1, PALS1, JADE1, GM2A, ABCC1, ABAT, RPA1,
PLAAT1, PYCARD, ALG2, ZNF552, ZNF420, CCDC18, ELOC, CLCN7, UBA52, CERK, ICA1L, MYCBPAP, CBR4, OVCA2, ZNF84, SSTR5, EYA1, COA4, ZBED6, CALHM2, ZBTB18, ZNF654, POU3F3, NAA16, GRB2,
POU2AF3, KCTD11, ZNF649, ONECUT3, CYCS, LSM14A, CA1, SERGEF, SPEF1, CCDC51, TMEM259, ZNF197, TRIB3, USP35, GATD3, CD300LG, GSG1L, C19orf33, AHCY, NHERF2, CHAD, NBEAL1, C20orf96, LHFPL2, TAF3,
XPR1, ALG12, SLC41A3, NAA11, EEF1AKMT4, CCDC59, PIH1D1, POGZ, MINDY1, TSLIG1, INTS6, CXADR, ATF7, ELL, KIF21B, PPP1R12A, GDF10, SAR1A, PPME1, ZIC5, FAHD2B, SBK2, RNF170, STK32C, R3HDM2,
GTF3C4, ZNF207, SALL2, PIKFYVE, TTC16, SLC31A2, DMXL2, CHST2, MYEOV, PRRX2, EYA4, VWA5B1, ARL14EP, TLX2, EP300, ADAMTSL4, CLASRP, RPGR, CAPZA2, STK10, TMEM278, SIX5, LTBR, ITPK1, SCT,
CMPK1, ATP13A3, NOL7, TSTD3P, ZNF343, DHRS4L2, OARD1, S1PR5, DNAH7, PRORP, CREG1, GREB1, CARD8, RNASEH2B, TXN, SMAD5, DCP2, TOR1A, SOCS7, ZNF836, MRPS12, OAZ3, RRAGA, SUGP1, NUDT11,
CFAP161, NAALADL2, FAM167A, HOXB3, TMEM265, HACD2, SLC6A3, CDIPT, PITPNM1, RALGAPA2, UNC5C, PPTC7, THUMPD2, RPS23, CLPTM1L, GAST, ZNF765, PXN, HOXC9, NBPF9, CASTOR1, PUM2, YIPF2, SLC9A8, ZNF669,
TVP23B, ATP1A2, GLE1, PNKP, USP45, HOXD8, KPNA1, PDE4A, ARHGEF12, IL20RA, TRIAP1, IER5L, KDM3B, FBXO6, PRSS56, CUL5, KLHDC8B, SLC16A11, TMEM38A, CTPS2, MLEC, FAM181B, ADAT2, CYFIP2, PPP1R3E,
STPG1, SLC2A1, LDHB, NODAL, KCNJ11, ABCB6, HSPA12B, ORM2, APEX2, GPAT4, ALKAL1, IL18RAP, PTGFRN, RIC1, GDPD3, MCTP1, NMU, SYBU, FEM1A, SNX15, NCK1, ATP5F1B, PEX19, ZFYVE16, GALR2,
PSMB3, LAMA5, PAIP2, PHACTR4, ERP29, MTMR4, MRPS18C, UBFD1, MAOB, CBARP, PPP1R3D, UFL1, BOP1, GRK3, NEXN, RHEB, CHCHD6, SPC24, ZNF177, PHRF1, PLA2G12A, SPIRE2, ST6GALNAC6, ITM2B, EXD2,
ZNRD2, TRIT1, ZNF747, SLC25A21, ANKRD13C-DT, CHML, SPIDR, HSPA9, AEBP1, MRPS21, ZNF329, ANKH, CPLX3, HMGXB3, HIGD2B, GPR35, TP53RK, MLYCD, CD164, CD74, VPS28, SARS2, RAF1, SATB2, ARHGEF17,
MRPL28, PREX1, FUT3, ENPP5, CALB2, MRO, YTHDF3, NIPAL3, ZKSCAN3, SMARCA1, ELF4, SHF, PHF21B, SPRED3, HPGDS, RAD54L, MAJIN, BEST2, YWHAQ, ADCY6, RPS5, SLC66A3, FBN3, NRP2, GTF3C2,
BIN3, PGM2, MRPL22, TMEM256-PLSCR3, ZNF667, C1orf52, HUWE1, NALF2, ROR1, TRMT10A, CHUK, TMEM102, CCL15, SIGLEC5, NMT1, SMDT1, FUNDC1, PRRT1, CCDC187, PKIG, SH3BGRL3, FCHSD1, MAGEF1, LCP1, MORC1,
MRPL33, POLK, C3, NIPSNAP3A, AP1S1, SSTR2, CBL, TMEM269, PLPBP, HENMT1, SNRPD1, GEMIN7, APIP, MCM6, GLRA1, FBXO17, ZFR, IKZF2, CLSPN, MON2, MRPS18A, PPP1R12C, AFG3L2, SEPTIN11, EDC4,
PEX11G, FBXO42, MMRN2, TNFRSF4, BEAN1, ELN, LMBRD2, ACTR10, HVCN1, CABYR, GALNT6, KIF3A, PAPLN, CHRNE, TNIP2, P2RY1, FER, FLAD1, RAVER2, DHX58, IQGAP1, NR2C2AP, NHLRC3, SRD5A3, AVEN,
CHRAC1, ATP5F1A, TSEN34, AIFM1, CPD, MRPL53, KCNN4, ISCA1, SYMPK, CPS1, SMC1A, SEMA4A, LRRC56, SLC35D3, ERBB4, KLHL24, NRG4, DES, DNAJC13, RND1, ECH1, FAM111A, KAZALD1, ANKRD13D, STRBP,
KCNN1, CLIP4, NUBP2, LEF1, STAT6, PGBD2, SPAG6, POLDIP3, ZNF260, MAFB, LRRC59, CENPC, GPR183, CDC14B, SYTL2, NUDT21, NSRP1, IL10RB, POLR3F, SRSF4, PTPRJ, WWP2, EFCAB11, OSBPL1A, CIMIP2A,
CCDC9, SEC24B, NPIPB2, CCDC90B, F7, KDM6A, ARID4A, ZNF525, TRIM6-TRIM34, GYPC, AGXT, KANTR, STAU1, IQSEC3, TSNAX-DISC1, LDHA, MAT1A, VEZF1, ZNF274, CD58, POLR3H, FLCN, TFE3, SCN7A, ICAM5,
ARL3, DTX4, METTL13, CPQ, UBE2I, CYP46A1, ALPL, FDX2, ADISSP, FOXL3, STX1A, CCZ1, WFIKKN2, TNFAIP3, AHNAK2, PAGR1, NDUFA13, PAWR, CHFR, SF3A2, KRTAP5-5, SCO1, DAG1, PFN4, CEACAM7,
TM9SF4, C1orf216, ABHD14A, PTER, RBM26, CLP1, IPPK, ZNF33B, HGS, RUNX2, FAM24B, DKKL1, TM9SF3, NMUR1, DHX40, MTR, EEF2, TTI1, DHRS12, MEIOB, ACP3, ADAM29, MED7, RPS11, PNMT,
AKR1D1, BRPF1, WDR87, LAPTM4B, SYCP2, RNH1, SDHAF3, LRP10, NECTIN2, SLC9A3, FAM177A1, SUMF1, ZSCAN23, TMEM185A, GALNS, FBLN1, CASZ1, OTOP2, RTRAF, PIERCE1, ZNF589, MED6, TGFBR1, CHP1, ARMCX6,
GRM8, LRRC32, CIMAP3, RHOBTB1, CLTC, CDC42SE1, CCDC188, CDK3, BRD9, HNF1B, TCP11L2, TXNDC9, MSH3, CMC2, TBC1D10B, ITSN1, SIRT2, USE1, ASGR1, TIMM10, TMC6, DCST2, TDRP, TTC23, AXDND1,
CHMP6, NAT10, CTCF, SPOCD1, KCNC1, MAP4K4, VWA2, PTGDR2, NXN, PFKL, WFDC3, MAX, HEXA, BCS1L, SIVA1, EPHB4, MYCBP2, LRRC3C, CDK6, U2AF2, BIK, LDAF1, RNFT1, STAR, ARPC4-TTLL3,
ATP7B, POLE2, KCNQ3, DET1, FAM133A, ZFP30, GPT2, BAP18, NASP, MIIP, KIAA0319, CEP192, ORC2, OVOL2, ZBTB26, CNPY3, KLHL25, CCDC186, PHOSPHO2, PRKCSH, PCYOX1, PKD2L2, PPP1R3C, MRPS6, SKI,
CDHR5, UPP2, DUSP7, HNRNPUL2, PDIA3, MESP2, FDFT1, USP54, AKAP12, DDX3Y, VDR, MFAP2, EHBP1L1, ATP5MJ, INO80B, SLIT3, C3orf18, FAM120A, DROSHA, MYPOP, TUBA1C, PIGL, HPDL, SCAF11, CSTF2T,
LMTK3, ADPRM, HAPSTR1, RBM12, SBK3, ADCYAP1R1, JPT2, KCNK1, PCNA, BRMS1L, TAFA2, OGT, ZNF397, ARMC12, DOC2B, TREX2, ATP1A3, SLC13A3, CAPN14, ASMTL, SUPT5H, NRN1L, ZBTB20, OCEL1, TGFBRAP1,
ADAT1, AURKB, EIF2S3, FTH1, ACOXL, TTL, GDPD5, SLC2A2, AGRN, PRKACB, ZMYND19, KLC3, RASA4, BCAM, TCF4, GCLC, AMACR, RPL7L1, ID2, COPRS, B4GALT6, CYB5R4, CAPS, ZAR1, UBE2G1,
FAM184A, NR4A1, LCA5, C10orf53, GTF2IRD2, PKP1, GNA14, ZNF221, PLA2G2E, SLC16A7, ARMC9, CACNA2D2, TWF2, MIGA1, PPFIA3, KRCC1, KRT15, RPS27, OTX1, ZMYND8, WDR17, LRRC63, AHSP, CLIP1, HIP1R,
BLOC1S2, ARL15, PHF5A, LRP2BP, KNOP1, BRD10, TUBB4B, WDR48, YWHAZ, RALGPS1, DUSP2, SFMBT2, UNC50, ACSBG2, ARL5B, GPHRB, MAP3K12, BAD, AP3D1, TUT4, RUSC1, ACAA2, CHST12, ZNF445, CD93,
ZNF605, TNFAIP1, PRRC2A, TBP, EXOSC9, BCL2, TRAPPC6A, LHX1, SP6, SMARCAD1, HOXD9, ENTREP3, SLC22A11, ECM1, ACY3, LGALS9, UPK2, H2AC12, TMEM141, KPNA6, HCN2, SDS, SLA2, FAM81A, DCTPP1,
NOP9, PAQR9, TAF9B, INKA2, DHPS, SREK1IP1, RIT1, SLC16A14, PMPCA, NFE2L3, CDH3, SCUBE3, PPP2R3B, ARRB1, IMP3, RAD21L1, ALG1, GRINA, FAM110C, TPST2, UCHL5, SLC25A33, EMILIN3, PIANP, YJU2,
MARCKSL1, HSD17B8, ABCC4, PSMD6, FES, CDC37L1, SLCO4C1, HOXB4, ARMH1, DAP3, RHBDL3, MCF2L, PLEKHG6, ARHGEF11, SETD2, BCL6B, CFAP276, HNRNPUL1, RNF224, FOXP2, MUC1, SEPTIN6, MAPK12, UPF3A, RIPOR1,
GP1BB, SMCR8, IFT38, ERFE, SSB, PPM1B, FOXA2, SARDH, HJV, SLC35F3, FBN2, GVQW3, TMEM47, SPDYC, PIEZO1, ARHGEF7, RHBDD2, KLHL18, NUBPL, ELL3, BCKDHA, BORCS7-ASMT, MYO10, PCYT1A, HTRA1,
TIPE1, ITPR1, IMPACT, FAM229B, LAMP1, TMEM128, LGALS12, LY75, NOL11, COQ9, PIGV, ABCG5, SLC25A16, IRX4, DHRS1, ZNF225, DEGS1, ARL2, SPG21, ARHGAP25, FBXO4, ERCC6L, SNRPB2, HIPK3, DLGAP4,
CCDC63, DDIAS, POU2F1, CBX5, VSIR, LEPROTL1, TRIM41, NAGS, NADSYN1, PI4KB, LKAAEAR1, NES, NCAPG2, MAGEA4, NRIP1, RPRML, ZNF579, H2AC11, ENSA, PRPSAP1, PGAM5, DYNC2I2, RNF32, SDF4, HOXC10,
ZNF843, PEX12, TMEM242, BCL10, RPS27L, SNRPA1, MEGF11, ATP6V1A, PLEKHG4, PCSK6, MKRN1, RLN3, CXXC1, PDCD1, BUD13, PLEKHA5, PDE3B, TSKU, TIMM44, DGKQ, REEP4, KANSL2, ATG2A, MTMR1, CHN1,
ELOVL6, ZNF141, CKM, ATG101, EHD1, HMGN4, F2R, RGL2, CEP85L, MBLAC1, TRAK1, MRPL15, TRIM23, NPHP1, MINK1, APBA2, PHC2, CASP2, ZNF30, NFASC, KIFC1, CFH, E2F7, ETFDH, RAD51AP1,
PRDX3, ZNF83, BEGAIN, ABHD17C, RASGRP2, IGSF3, DDX19A, PPIL6, SNX18, SWAP70, C8orf33, WASF1, CAPRIN2, TRIM66, CACNA2D4, RCBTB1, AVP, TP53I3, ALOX12B, MORN3, ANKHD1-EIF4EBP3, DBN1, KLF10, FOXA3, ABCD1,
PDCD10, DNAJA3, NDUFS3, CDC45, BCL11A, UBE2L6, HNRNPA0, CARNS1, ZNF710, ABCB4, LITAFD, IQCE, SLC2A5, ZNF592, ZFP42, ZNF790, FGD4, TRBJ2-4, RTN4R, FBXL17, DUSP5, SMAP2, SCYL1, MAGEB2, SNF8,
TMSB4X, LY6G6E, RIBC2, EHBP1, CASD1, SMC5, ATP5MF-PTCD1, HBEGF, HOXA1, PARP8, MRPL40, MANBAL, LGR5, TMEM121, ESF1, TNFRSF9, CPA1, RPL15, DBT, CA3, MVB12B, IFT25, PEMT, TPGS2, TTC7B,
CHMP4B, TSPO2, OSBPL3, ATG16L1, BID, ANO9, STRAP, TP53BP1, PTMA, TBC1D1, CABLES2, TMEM184B, NOTCH1, HDHD5, DNAJB6, CA13, CPEB4, PPM1E, CBFB, CISD3, MON1B, MLPH, PRDM10, BTG2, AFF1,
RBM47, ATP11B, CILP, JAK1, CDADC1, SPATA1, AK4, MARCHF10, PIGQ, SHANK3, ZNF219, LYSMD1, C1QTNF1, MCL1, COBL, NSG1, POPDC3, SLC22A7, HAUS1, ZBED4, CD40, DCTN4, SKIC2, TAF1B, PICALM,
MYSM1, PIK3C2A, SRGN, ZBTB46, NUP107, TNFRSF21, HIF1AN, PKM, RSPH6A, PPP2R5D, PLEKHO1, NEDD4, NRP1, ZNF512B, TMEM220, GART, GTPBP8, RASL11A, TMEM61, ZC2HC1C, CCNY, PEX10, IQCB1, ZNF875, RNF215,
USP8, E2F8, ETFBKMT, SGK3, SETD3, DUSP10, FBXO9, MAMSTR, TADA2B, SUDS3, TMEM185B, TCAF1, ZNF823, CREB1, SHISA3, NAT16, GET3, VPS53, PROB1, ATP6AP1, AGAP3, NRSN2, RFX6, SPRYD7, POLR3A,
C17orf75, PTP4A3, GABARAPL2, FAM110A, HIPK1, BMP8B, PNN, PMPCB, ARHGAP26, THTPA, EXOC7, RAD21, ABI3, PREB, PRX, ATF1, OOEP, NPHP4, SIPA1L3, AGA, SMG1, TMEM167A, PPP2R2C, ABCA7, PKD1L3,
PSAT1, TOM1L2, AK6, SOCS1, STON1, CDKL3, SPAST, MACO1, TRMT2A, ZNF485, DPM1, TSPO, SERPING1, KLRG2, RAB25, ERICH1, ZNF608, ITGB3BP, LSM11, CARHSP1, LCAT, FCRLB, FAM43A, LTO1, SNRNP200,
VPS13D, TMEM191B, SSBP4, HPRT1, FOXA1, CAV1, MBD2, B3GNT5, SEMA7A, USP9X, TGFBR3, FKBPL, GSTO1, AGK, NRTN, ANKRD40, SENP1, STMN3, GFY, KLK15, ARL10, MPV17, CLCF1, MAST4, MAGOHB,
ZNF256, PNRC1, ZNF189, PPP1R37, INO80D, CCDC122, BICDL2, RFX2, QRFP, CEP43, NUTF2, ZMYM2, ROBO3, HBA1, TLR5, GREM1, MSH5, TUBB, BRF1, OIP5, WIZ, KARS1, RPL36A-HNRNPH2, SYT7, ORC5,
SBF2, SFN, VKORC1, MUCL3, TMEM106C, STEAP3, NIPBL, PSD, PHKA2, NPB, DUSP9, RNF8, RPUSD1, TBX18, SLC25A36, MIXL1, LPAR3, PGAM2, SIK3, TMEM127, FBXO3, LNX1, SPATA32, TRAF3, PKP2,
ZBTB24, BARHL2, MAPK13, PSMA1, SCGB1C1, AP1S2, CD276, NUDT4B, NVL, CUTA, GGCX, AIG1, ITPA, BRME1, PFDN2, ADRA2B, PPP2R5B, CBX4, CACFD1, FNDC10, TFDP1, PRKN, HES6, CSNK1E, PMFBP1,
CNOT9, MIP, LMF2, SDE2, SLC39A4, TRABD2A, MAST1, TNNT1, PLAGL1, PWWP2B, MTERF2, MPHOSPH8, ALDH4A1, LAS1L, USP1, UBR2, FOXF1, AGBL5, SLC35A5, FAM199X, LRRC8E, BPHL, PPP4C, GABBR2, KCNK13,
YIF1B, RNF186, DHFR2, ABCA3, CPNE3, REXO2, MFAP4, SLC75A1, PARVG, POLD2, TBCE, TASOR, MIER2, RARB, ARPP19, CCL24, METTL26, HSPA4, DHRS7B, TMEM123, CHMP4C, ITGAX, SERTAD3, RNF24, UQCC4,
PTMS, FAT1, HBQ1, DDHD1, TUBA8, TEAD2, CYP4B1, ZNF469, COL1A2, UTP11, DNAJB9, CREB3L1, ZNF284, MRE11, ADAMTS19, SLIRP-OT1, TSPAN33, STOML2, KMT2A, NEK11, P2RX4, F2, CTHRC1, TSPYL2, TRIP13,
TMEM86B, ZC3HC1, TIGD6, EML5, ZNF311, FANCE, CCDC167, ACBD5, MKRN3, SLC25A5, EPB41L1, ZBTB11, SPPL2A, CAP1, RNF151, ICAM3, TMEM187, TIFA, OTUD3, MEAK7, UBA6, PYM1, DEDD, GANAB, ZNG1A,
EHD3, BARD1, FNDC1, ALG13, ATAD5, CACNA1F, WNT10B, MATK, ITGAV, PARD3, MRPL51, PRPF18, CEP78, PPP1R35, FAM78A, DNAJC10, TRMT44, UBA5, UCN2, DRAP1, CCDC120, TOGARAM1, TMEM17, IGF2R, CDV3,
BTN3A1, PHF21A, EDF1, OXR1, DDX6, ALG10B, IRS1, ZNF713, KMT2C, CUL4B, CDK5RAP3, LRRC34, KIT, SYNE2, PPP2CA, FAM131B, EXOC1, CBR1, PLA2G2C, RAB24, ARID3B, ASPDH, ZNF75D, ULK1, CATSPERG,
AMFR, XPC, ARHGEF1, POLR2F, GULP1, ESRP2, LILRA2, OGA, NFKBIZ, LOXL3, ZSCAN9, TGFB1, NDUFS2, TAPT1, FZD7, WNT9B, GEMIN5, NUMA1, PLA2G4B, TEKT1, VTI1B, NXPE3, WDFY3, SLC25A51, CDC42EP3,
CDYL2, MAPK4, TACSTD2, SRPRA, YY1AP1, PJA1, NSUN2, TRADD, MED29, MAP7, BMAL1, POLR2I, AP2B1, VAC14, RFT1, ERC1, ITPRIPL1, SPTAN1, STK35, OAZ1, NFE2L1, COX19, EPB41L2, GEMIN8, IKZF3,
MDM2, CCM2L, DNAJC18, LMNA, PFAS, RADX, TRAPPC14, URB2, DMBX1, KANK1, CAGE1, MZT2A, ADRB1, CNPY4, DST, ZNF8, FOXRED2, FLVCR2, PPP1R14A, PIM2, MIER3, BORCS7, PFDN5, DBNL, TIMM22,
PPFIA4, MMP14, CABIN1, NKAPD1, USP14, COL2A1, MRPL4, SLC27A6, FKBP3, ZNF69, SYNDIG1, SENP6, NRM, C1orf74, ANKRD13C, STXBP4, C17orf67, TATDN2, SPG11, RPP14, IRF5, KCNH3, CLXN, SEMA6C, LITAF,
N4BP3, PSMA7, SEC11C, RAB39A, VSIG10, NEDD8-MDP1, SAV1, EP400, CREBZF, SUSD5, CNTN2, BCAS4, PEX14, ZNF423, ENY2, KCNH8, CIDEB, SF3B3, INA, ZNF781, BTG3, HSPB1, A1BG, EPHB2, SEMA4F,
MYH15, PRIMA1, DOK1, MAP3K1, NUP50, CLYBL, TMEM147, DNAI1, SLC61A1, TIPARP, TRBJ1-5, TNKS2, SRPK1, DNAJC16, APEH, MGMT, IFRD1, FZD4, GTF2H3, SRP9, RGS17, SMG6, SHPRH, PSMA6, SAC3D1,
SLC44A2, STYXL1, ERH, EGR1, LTAP1, TPRG1L, BAG5, CHIC2, PIP5K1C, LGALS8, SCARB1, AMER1, NICOL1, TMEM130, NUCB1, SRRD, HRK, BICD1, BLTP1, DYNC1LI2, DUSP28, NCOA4, ZC3H15, BOLA1, IL3RA,
SVOPL, RRS1, HTRA4, SH2B1, SLIT2, ICAM2, EMD, NREP, WBP1L, NDUFC2-KCTD14, PHLDA1, SNORC, ALAS1, NSMCE3, LASP1NB, CLIC6, NDRG3, ZNF639, FAM43B, PES1, BRIP1, PFKM, NUS1, BNIP3L, MOB3B,
SYT17, BCL9L, ZNF607, FRG1, VAV2, PHC1, TSPAN3, SLC14A1, SNCA, SERTAD2, ZNF740, CCDC117, ARHGEF6, RAET1L, CCDC38, INSM2, NANS, WDR38, HNRNPU, MTA3, EIF4E1B, ZNF532, RAC3, GNG8, C8orf58,
LRBA, FEV, PPP4R1, GEN1, BTBD3, ALOX5, SH2D4A, IQSEC2, ZNF444, ATP9B, FZR1, TYSND1, NXF1, DRC7, CINP, NHEJ1, PPFIA1, CAST, PPIL3, PRICKLE2, FBXO25, MYO18A, KIF26A, FAAP20, ARHGAP23,
MAPK9, ELMOD2, KLHL30, ZNF181, HAPLN3, CSNK1D, CHCHD1, H2BC4, ZNF140, HSD17B10, CDK11A, HMGCS1, MPO, LAMB1, PSMC4, HADHB, TLCD3A, EIF2AK1, NAXD, BHLHE40, NOL10, MRPL58, C2CD5, SLC38A3, SLC7A8,
NUFIP2, CNTROB, PRELID3B, AP4B1, GLA, RUFY3, CCT4, FAM168B, VSNL1, HDGFL3, CPNE7, UROS, NPM2, MRPS9, ATXN2L, ASS1, SEMA3B, PSMG2, SLC60A1, MED18, ASB7, IGSF1, TTC21B, RCAN2, NOD1,
CENPF, ERMARD, ZNF235, B3GAT3, SCRIB, TMIGD3, ADAR, LGALS7, IFFO2, ZNF341, PCGF2, CD46, BRSK1, VPS37D, EI24, RTL8C, ZNF34, PRP4K, CPNE8, AXIN2, SNX2, PIGU, NFS1, PDK2, FEM1C,
ZDHHC3, NDUFB3, XBP1, FGF18, LONRF1, PRRC2B, RUVBL2, RHOD, VAV1, METTL15, CNOT3, ADAMTS2, MRPS28, PIAS1, TAPBPL, TMEM170B, NRXN1, MAN2C1, C1QTNF9B, S100Z, AK5, PRTG, ARID2, KIRREL3, PTPN6,
CHGB, PPIL4, PLEKHG1, CUX1, DGAT2L6, MYO19, SLC66A2, PIGW, HACD1, COA6, SLC29A3, TRPC3, AAAS, MIX23, SLC7A2, TRA2B, INPP5K, S100A13, TNK2, SF3B1, DDX39B, DDX31, SLC2A10, OGFOD2, RPP38,
PAXX, GNB5, ALDH6A1, CPT1C, STRA6, ZNF433, KDM3A, ZNF280C, PTPDC1, ALX3, TIMP3, ADGRV1, TRNAU1AP, TRMT1L, ROPN1L, ATP5F1D, DISP2, BFSP1, BCL11B, ZFPL1, BEND6, GSTK1, ZNF878, CD247, MACF1,
RMI1, C2orf72, THAP6, ABCB9, BUB1, TMPRSS11F, ACVR1, HACL1, TRNP1, ACYP1, CGREF1, MS4A3, SPO11, KMT5C, PSMB9, STT3A, SEL1L2, POMT2, NOP2, MARF1, GSTCD, ZDHHC11, KLK1, SNX32, RASD1,
PPP1R3F, GET4, CTRC, CHRNA3, SMPD2, ZNF487, PDE2A, RPP21, LDLRAD3, PAM16, GATA6, ZNF556, NLRP6, KCTD9, SOX15, CDC42EP4, TWIST2, EIF4E, NHLRC4, CRTAP, EXOC6, KCTD18, USP47, ARPC4, SLURP2,
EIF2B1, SRCIN1, PRSS50, APLF, FIG4, POLL, SMPDL3B, ERI2, ASIC4, SYT5, GPATCH8, SEC14L4, RHOJ, SYT8, TMCO1, IGLV3-19, CTNND1, PDGFRB, DLL1, BPNT1, HYCC1, ZNF473, RNPEP, ATP2A3, CAND2,
EXOSC1, SLC67A2, PCBD1, TMEM167B, TMEM235, LRRC8A, ATXN3, SLC5A3, GLRX2, FIP1L1, MASP2, ELP5, TRIR, ARMC5, MAPRE3, DIP2A, PABPC4L, SCNN1A, RAB35, LSM12, ATF2, IFITM10, ATP8A1, CMTM7, ZNF519,
ABCB10, NKAIN2, SPN, ZNF609, MMAB, LARP6, NFIL3, CKLF-CMTM1, POM121, ART1, NRIP3, ITGA3, PRH1, REPIN1, FST, SLC38A12, LIN52, DGKA, ZNF275, ACVR2A, TRUB1, NPM3, MEIS3, UBXN10, LPAR2,
KMT2D, PRSS23, OPN3, KLHL32, NIBAN1, CBX6, PORCN, RAMP3, XPA, COL25A1, OAF, IRX5, CENPV, SYNGAP1, SUCLG2, SLC39A11, MTBP, ATP6V1H, JDP2, E2F4, KRTDAP, PA2G4, TCF20, CEP164, VMO1,
CPSF6, SLC19A3, SURF2, CA5B, KIAA1958, HEATR6, YAF2, ZMIZ1, ENAH, PBX4, COMMD5, C2, WDR44, PLCB2, DHFR, BCL7A, MXD3, RPS6KA4, SEH1L, CHRNA2, MUC12, CHST10, DPH1, TMEM263, P4HTM,
EVC, CD55, RAB4B, RBM5, NDFIP2, CTBP1, LGR4, TENT5B, SZT2, POMGNT1, GOPC, TMED10, ARFGAP1, MN1, DMTF1, CCDC194, CNOT8, ADK, SLC12A4, FNIP1, CCSAP, CDK2AP1, NELFE, FAXC, TGFBI,
H2AZ2, NBPF1, ICE1, CNN2, SFI1, CDK9, STK38, ZNF587B, CACTIN, TBX10, NOL12, TAF9, C11orf96, RBBP8, STARD7, ATP6V0E2, RNF126, NANOS1, SERPINI1, OPRD1, SEL1L3, TMEM67, NOL6, EFNA4, FA2H,
AGT, GMPPB, CEP250, BAIAP2, ZNF845, CALCR, TTC32, ALOXE3, USP22, IDH3A, STX16-NPEPL1, ARMH4, CWC15, CILP2, ARFGEF2, TIGD2, ZNF567, ARIH1, LRRC14, GDF5, CENPB, MSRB3, SDHAF2, ZNF692, STK17B,
MANF, UNC5B, PLAT, MADCAM1, SWI5, ZBTB3, CDT1, PRICKLE1, LCK, GPN1, SLC47A2, MIEF1, SYF2, ZNF317, RAB6A, FAM168A, STK25, PRDM4, OSBPL5, ZNF169, STUB1, AASDH, FOXJ3, R3HDML, HOATZ,
TIGIT, RCC1, NOD2, MT3, IGLV3-10, ATP8B3, COPA, INTS3, SPATC1L, ST20, INCENP, SH3GLB2, ZNF384, KCNJ8, DNAJC27, NAB2, COMMD1, STIM1, SPACA4, PTH2, KIF3B, SCAND1, PLXNA3, TRIM13, FOXK1,
IKBKB, NARS2, ZNF557, FHAD1, AGGF1, MTRF1L, EXOC3L2, TOMM20, TAS2R14, JMJD7, POP7, CBFA2T2, RSPH1, RNF141, PFKFB4, FAM133B, MT1A, MAPRE2, ZNF616, RBCK1, PBX2, NR1I3, CAPN10, NOSIP, SLC10A4,
CERT1, PLA2G6, MACROH2A1, IARS2, TMEM161B, GPX7, LYPD1, CHGA, HNRNPM, RIF1, GNAT2, WBP2, SGO1, PRPF38B, TTC14, PARP4, RCOR3, MFHAS1, IDS, C19orf48P, SH3D19, PACC1, PMEL, RBMXL1, CXCL3,
EFTUD2, FAM216A, FAM220A, CES3, MTMR14, ARMCX4, CACNG7, C11orf91, SHOC2, RND2, TSFM, STAC2, NOCT, TRAPPC8, RASGRP3, MACIR, PTP4A1, CAB39L, COX5B, KRT10-AS1, ZNF280D, CENPM, SHQ1, COL9A2, PCBP4,
SLC2A4RG, AGAP1, DOCK10, NPDC1, LY6G6C, RPS16, TP53INP1, ARHGAP18, MPLKIP, ARIH2, RPL23, FAM50B, CNOT6, FSD1, LEO1, ZNF213, NFYA, TCTA, NUDT5, FUT9, ATL1, RGS9, METTL21A, HSDL1, ZNF223,
CEP57, SLC38A9, STK17A, HS6ST1, LRRC14B, NIPA2, KCNJ5, SLC25A17, TTC9C, IDI1, HNRNPUL2-BSCL2, VEGFC, ARF1, JAGN1, FNDC11, TYW3, CCDC157, CT45A10, C12orf76, DAB2IP, MTURN, RGMA, PNPLA4, ZBTB33, PTCD2,
FGF13, FUT1, SAP130, PALM, PMF1, CCDC85B, AKIRIN1, CIMAP1D, PIBF1, RAB32, AKIP1, CPLANE2, GPR156, KCNQ4, FERRY3, MTCH1, ZC3H12C, SDHA, STX3, HCFC1, SEC62, HCFC1R1, RPL38, STRADA, SMIM39,
PNPLA2, MARK2, PLEKHM1, CSNK1G2, PDZD11, PPM1L, PSME3, SPA17, ERCC2, ARAP3, TINAGL1, TOMM20L, GPAM, MVD, SLC30A10, KLHDC4, MUC17, C3orf52, ADGRD1, EPB41L5, WNK1, TEX11, CLN8, GCFC2, TRAJ7,
RTBDN, AKAP19, ZFP90, MRPL21, ZNF846, EEF1B2, ST6GAL1, COMMD9, USO1, ADI1, DIDO1, TLE2, VRK1, MED31, CEPT1, WDR47, SAXO2, POLR1H, YWHAE, SLC25A45, SUCO, HSDL2, TSSK6, POC1A, ZNF619,
TFAP2E, CLCNKA, ZNF92, RSPO1, RFNG, NNMT, PRNT, PAFAH2, PRR11, SLC33A2, H2BC21, ADHFE1, DIS3L2, UBQLN1, TUBD1, PIK3CB, PDGFD, DEPDC1B, AGO4, ABHD8, MACROH2A2, CDK11B, CAVIN1, LEPR, LEMD1,
ENOSF1, AKR1B1, RMDN3, DAPK2, DPP4, DDR1, GK5, TIMM23B, FOSL1, PIM1, PGM1, SMIM5, GNB4, CELA2B, GK, AKAP10, SINHCAF, IHH, RALGAPB, HIGD2A, XPOT, EEF1AKMT4-ECE2, RFC1, DR1, AMIGO2,
SACK1H, BLOC1S5, TMT1A, MYO1F, LAMC1, PROCA1, RHOT1, FAM20A, MRGBP, ZNF787, MFSD6L, EMC2, VARS1, DLC1, GLRX5, MNX1, ZNF675, IREB2, RPL17, PRKAG1, BST2, USP51, VOPP1, STAC3, MMP11,
C20orf204, SLCO5A1, CALML4, MTFR1, GRB14, MPP2, NLRC4, PDGFC, TRIM14, ZNF517, DDN, PLCXD2, UBE2J1, CPLX2, ADPRS, UEVLD, WWC3, TIMM29, CLPTM1, BBIP1, TCP11L1, DLG2, CSRP2, ETNK2, MATCAP1,
SLC40A1, ZIM2, WDR26, PDP2, RSRP1, PAOX, INAFM2, IGFBP4, MTHFD2L, VPS29, ZNF860, NLN, NELFB, ABHD17A, GINS3, TF, GPRC5C, ZSWIM4, NEDD8, RPAP3, COASY, MSL1, TMC4, TMED2, ZNF773,
CORO2A, B9D2, ZNF212, SERPIND1, SNRPD2, FHIT, MESP1, GAS2, TBC1D22B, WASHC4, EFCAB14, TAF13, SRI, NAA60, RAPH1, BCL2L2, ZNF77, MTTP, CEACAM5, SEPSECS, PELI3, CENPX, SKIC3, SLC18A3, HOXD13,
CCDC85C, TLCD1, CALML3, FBXL4, CRIPT, GCHFR, ARL8A, HECW1, FSCN2, DERL1, WAS, POLH, ACKR1, TMEM63B, SLC2A4, RANGAP1, TFAP2A, MIGA2, RPL27, KCTD15, GAREM2, RAB29, TENT4A, UBE2T, SIN3B,
FUNDC2, GAB2, COQ5, FAM240C, FOXO1, ZNF460, MRPS16, GLUD2, SORT1, NPY2R, CLIC4, ZMYM4, WNK4, ATF6B, NABP2, SELENOM, CTTNBP2, SMG9, SLC18B1, ZNF707, SBF1, MUL1, MAFG, SLC7A7, CAPN11,
ABR, TMEM245, ACIN1, DPYSL2, ZNF674, NOC4L, THAP3, ANAPC4, LEKR1, GPR132, ACSL6, CCN5, CDK5RAP2, ACOT13, EXT1, CTNNA2, JSRP1, GTF3C1, DNAAF19, IPO4, ANO7, HMGCL, ZNF286A, ANGPT2, XRCC5,
BATF3, BHMT2, DTL, HMCN2, RITA1, DDX1, LYSET, NMNAT3, TMEM14A, SPACA3, SLC6A12, FKBP5, CIP2A, TRIM62, PTGIR, SIRT7, PREP, NCBP3, YIPF7, FBL, E2F1, CNTN5, RXRB, IMPA2, PRDX1,
LRP12, PANK3, TSPYL1, BTRC, DLG4, GPBAR1, NTNG2, DNAAF9, APPL2, SLC35D1, APOA1, RAB3A, IVNS1ABP, HERC6, TEX261, C3orf62, IGBP1, RPS20, NDST3, AGTRAP, SNCG, SH3RF1, FKBP1A, FBXO33, SAP30,
LIMD1, PRKAG2, GRWD1, STRADB, COMMD4, C11orf21, NUP88, SETMAR, GPR180, BBS2, DENND6B, SEMA3D, CAPN8, NAIF1, PITPNA, DOLK, CHURC1, BEND7, MYO15A, XPO6, NR2F1, CCDC86, CHST13, NF1, TEKT3,
LRRC10B, TMEM60, C5AR1, NOL4, HERPUD1, S1PR1, SULT1A2, NBEAL2, D2HGDH, FLNB, ATP6V1B2, ECI1, NBR1, TRAJ23, MPIG6B, CHAF1A, ZBTB12, PCNP, DEPTOR, DSCC1, GJC2, ATG12, OXA1L, ITGB7, RPS15A,
UQCRB, PEX26, FAR2, HSBP1, PDHX, UFM1, C9orf43, GJD3, RALBP1, CLDN12, MARCHF3, KCNC3, PLEKHA4, SNUPN, ITGA4, TP53I11, ACVR2B, ADCY7, KLHL12, ATM, TMED3, DBX2, ARPIN-AP3S2, CCSER2, TMEM53,
CDK2AP2, PHYHIP, ZNF853, EMC1, PBDC1, LRCH1, PRKRA, AP2A2, TMEM62, CCDC70, CREB3L2, SLC27A3, SRPX, LZIC, NPPC, SCFD1, CYSTM1, MAT2B, THOC1, PLEKHM3, CYP27C1, CTH, C17orf100, MRPL34, NT5C3B,
HECTD1, ZFPM1, USP4, KCTD17, TRMO, IKZF5, NHSL1, DHX36, GFOD1, TOP1, CLSTN1, CNST, SCYL2, PDLIM5, NAPSA, ADAMTS14, GRIN3B, DDX10, YBX2, PTCH2, PPP6C, ZNF48, TSN, PIGG, EMC6,
CDC25A, TSR3, ZNF362, ZNF497, FAM149B1, MRPS27, SOX9, MORF4L1, PTPN3, MRPL32, ARG2, DRC2, ANKRD34B, TULP4, CLDN11, ACD, SIN3A, PNPLA6, POLA1, NDST2, MCOLN1, CCNE2, PPHLN1, NUDCD3, WDFY1,
RETREG2, FOXE1, PSMC3IP, AKAP13, ZMAT3, XYLT1, CD151, KRT8, ZNF471, SCRN3, FCHO1, RCL1, GKAP1, UVSSA, CDS1, DAND5, PKMYT1, ALKBH8, TARS2, TBC1D13, SFTPD, OSBPL11, TSPAN31, ZFYVE21, KIF26B,
SHTN1, TLR2, SPATA7, DELE1, SLC2A9, RHPN1, CCDC88B, ERP44, EMX2, FBXO11, RAB31, ANGPTL1, CCDC178, RTN4, TESMIN, BTBD7, ASAP1, SLC16A2, MBOAT2, SLC39A5, KALRN, IFITM3, CEP104, NOC3L, HPSE,
MYO7A, TAFA3, JUP, GPR161, INTU, E2F2, CTDSP1, SACM1L, SULT1A1, GRAMD2B, UIMC1, VMAC, SRRM2, RPS6KA5, EIF5A, RASGEF1B, HRAS, APOBEC3A, ARHGEF15, PRG2, IFT52, TSPOAP1, SCN5A, NDUFA6, KLF2,
FLYWCH1, SLC15A4, GRSF1, PALD1, TMEM200B, CDK4, PPP1R8, UBAP2L, ZFYVE26, LYPD6B, CSKMT, HS3ST5, MAML2, GTF2IRD2B, TTC24, HDAC9, LURAP1, LGR6, PSEN2, PPP1R3G, TPK1, PLIN2, ABCA2, DUSP13B, MNT,
ACVR1C, PRSS12, DPF2, TRIM10, ZNF165, CLK1, FAH, KDM7A, NT5C3A, RBBP9, PLOD1, TTC13, PAN3, HLA-DPB1, CYP1B1, NTNG1, TPSG1, MAGEH1, SAMD8, CABP1, CDC40, ANTKMT, C5orf34, SLC71A3P, CDC14A,
RUNX1T1, TMEM239, ODF2, SLIRP, ANO10, STK11IP, PTPRB, HLA-A, GMDS, ADAM22, NLRP7, ZDHHC12, RRP36, OSR2, BHLHE41, NPEPL1, TRIO, SHE, TTF2, TSLIG2, ST3GAL4, RGS10, YES1, ALKAL2, LMF1,
INSIG2, TMEM154, SPINDOC, SYVN1, PM20D2, ANKLE2, SCN4B, JMJD6, CCDC3, APOO, ATXN1, KHDRBS3, ZNF142, RBPJL, ATF3, ACER2, OXNAD1, SDAD1, S100A16, PRRC2C, CCL27, HSPA4L, IKBIP, SLC30A6, ALPG,
TBCA, STX16, TTK, MARCHF9, MATR3, TMEM132C, CFAP299, EDN2, GBGT1, FRMD8, ACSS1, LRIF1, ENTPD7, CPN2, NELFA, HUNK, C14orf39, DLGAP5, SNRNP48, PLPPR5, MED12L, RDH8, CCNG2, ZSWIM3, PLXNB1,
PAXBP1, ENO2, FSTL3, GAS6, SCX, SDHD, LDHD, SAMSN1, LACTB, TPSAB1, RAMP2, ADGRL1, TVP23A, ITGAE, WDR24, ORAI3, BRWD1, ADO, CARD19, BCAN, CATSPERQ, RPS26, RPL19, MRPL2, NOP56,
ZNF763, EMG1, TXNIP, BMP6, FTCD, ANKMY1, AHSG, ASTN2, UBE3C, FGF9, NDUFA10, IL11RA, TIMELESS, NEFM, SMIM38, POFUT1, ZNF280B, KLHDC3, NXT2, CDC42SE2, USP38, SH2D7, FLVCR1, SLC35F1, NT5DC2,
HARBI1, ANKHD1, FXN, CHRDL2, PYGM, ZNF106, SNW1, LYRM2, DAAM1, WNT1, PANX1, ASL, BCOR, RPE, APCDD1, CIAO2B, UBE2V1, MYNN, TERF2, PIM3, DNAJC7, RNF20, ARID1B, ZSCAN22, TAOK2,
MRPS2, SMARCA4, TMPRSS9, TAGLN, WDR1, FAM86C1P, THAP9, SDR39U1, SDHB, ATPAF2, SLC39A6, LOC441493, ZFR2, SLC51B, ERBIN, UHRF2, SELENOW, PDLIM3, FBXO10, PDK3, C10orf143, CPEB3, CCR3, ZNF891, COIL,
SNRNP40, GHR, NPAS2, CSPG4, TERB2, CCDC146, LARS1, TRAPPC6B, GSPT1, RPS6, CCDC62, CNTD1, ABCD4, ZNF780A, UBR5, PARL, KNDC1, CFAP68, CD68, CCDC159, COMMD6, NR1H2, SLX9, TIGD5, TAMM41,
LMX1B, ZNF652, LAD1, ADRA2A, CELF1, CYP2R1, STAT2, STX1B, RAB12, SGMS2, NLRP2, RIPOR3, ECD, CALU, LYZ, SNRNP70, ZBBX, ZBTB8B, ADD1, FCF1, TSACC, ARK2N, ZNF782, CDNF, COL15A1,
GINM1, BMP8A, SIDT1, OGFOD1, CARNMT1, SMURF1, OR2AT4, SLC22A23, BRIX1, HMG20B, SEPTIN4, SERF2, PLPPR3, QTGAL, TACO1, BAZ1A, GLIS2, CHPT1, PRIMPOL, CFB, NR1H3, ZNF671, LTC4S, PDS5B, RMI2,
GYG1, ASXL2, PVR, NKX2-6, BSCL2, ELAVL1, KCNH2, NGF, ZNF273, RAP1GAP, SRCAP, CD320, NFATC2, INHA, RAC1, GTSF1, RPH3AL, IRF6, MAP2K5, SIRAL1, SETD1A, SCRN2, KIAA0753, MRPL18, PMEPA1,
XPO4, PSMC2, TEX38, MED30, ASDURF, ZFPM2, COG1, GOLM2, FLI1, THOC6, METTL1, SLX4, PPP3CB, RUMY1, UCP1, ARHGEF10, HSPA1L, MRPS34, EME2, TNXB, S100A11, BRI3, SYNRG, TIMM8B, EIF4ENIF1,
TBC1D23, CNKSR1, TGOLN2, ARHGAP32, ACTR6, SLC25A23, PSMA4, AP5Z1, RAB1B, TRAJ11, ABHD3, EFHD1, MPZL1, HYAL3, APAF1, CSF3R, MUC5AC, SMCHD1, ACOT4, SPIN1, ZNF41, PHOSPHO1, TMPO, HNRNPH3, GAS2L3,
EGLN3, VIPAS39, POLR2C, GBX2, MAPK1, MGAT5B, ADIPOR2, NDUFC1, ACTN1, BNIP2, ANKRD33, RHOB, RB1CC1, JPT1, SLC25A24, SHBG, TOX2, IQUB, MRPL27, ALDH3A2, RAPGEF3, FAIM2, ZNF230, ZSCAN12, MARCHF6,
GATA5, HMOX2, HELZ, CHRD, AREL1, TNFRSF1B, GLI3, SOWAHD, R3HCC1L, CCDC34, PABIR1, PTPRG, SLC9B2, DRAXIN, HNRNPDL, ITGB2, GATAD1, EBI3, ZNF655, HAS1, ZNF18, MATN2, KCNJ4, FBXL19, PARD6B,
B3GNT2, COL4A5, MID1IP1, ZGLP1, C1QL1, MLLT11, FBXO24, MALT1, FIS1, TESPA1, BMPR2, FBXO8, RING1, RUNDC3A, VPREB1, F12, CAMK1D, CALB1, RAD51B, PTRHD1, COX17, OSMR, ZNF394, PPAT, TCEANC,
THSD8, PCCB, FGD6, APOBEC3B, HOXA6, PIP5KL1, SCNN1B, ARHGEF18, NFIA, ZNF296, CRYBB1, TOB1, MEGF9, GALNTL5, DCAF7, ZBTB39, TH, ZNF429, HHATL, COMP, WDR53, VANGL1, KIRREL2, DENND1B, RFX1,
EIF4A1, CENPBD1P, RPL5, KLC2, RAD51D, MFGE8, HMGCR, STAMBP, MOGAT3, LNPEP, KIF15, RTKN2, SETDB1, CKAP2, SS18, PAPSS2, GPR137, GPD2, ERF, FAM219B, BBS9, PAK5, SOS1, MMS19, ACTG1,
LRRC41, DYSF, TMCO6, LAMC3, ELK1, MTA1, MICAL2, ZNF598, IL2RB, MTUS1, FLYWCH2, THYN1, VPS35, DDX27, SLC39A3, COL4A3, TRMT10C, U2SURP, FKRP, XRCC3, INTS10, ADM, ZDHHC20, PAICS, GALNT9,
PPP3CA, WNT7A, CFAP46, CDK5R2, POLR1D, C11orf52, PRKCQ, MGST1, TARS1, SACK1F, PARP9, FREM3, NR3C1, IRF7, PLEKHG5, EEA1, SP100, RNF150, ARHGAP27, CTNNA1, ANKRD62, CLCN4, CRHR1, FLOT1, KCNK5,
CCT5, NUP155, PPFIBP2, LRRC28, VAPA, DRC8, DOK3, LRP11, ZNF217, AGPAT1, COXFA4, NKX3-2, HCST, CYP39A1, TXNDC11, DPY19L4, DAZAP1, SNAP47, PLCD1, TPCN2, ZNF440, AFG2B, HSD3B7, SOCS3, DNAJB4,
MCM8, LYPLAL1, DCAF16, IARS1, GIN1, SIGLEC6, NFIB, FGF11, ZSWIM8, WWTR1, PTH2R, C6orf47, TRAK2, ZNF224, CNBP, UNCX, RTF2, PCDH1, SEMA6B, DKK3, NOL4L, AP3M2, CCNF, NKX6-3, NAA20,
NCKAP5L, KXD1, LCLAT1, C6orf141, NCOR1, MAMDC4, NDOR1, ZNF672, NPR1, UBL7, SNPH, ZBTB41, ZNF789, MTSS2, XKR9, GPR148, CROT, STYX, FADS6, CRHR2, TMEM230, SVBP, HOOK3, KLHL6, MAP1B
